# protein tyrosine phosphatase activator activity

Organism: Saccharomyces cerevisiae S288C
Source: Gene Ontology annotations
Aspect: molecular function
Evidence codes: IBA biological aspect of ancestor

Binds to and increases the activity of a phosphotyrosine phosphatase, an enzyme which catalyzes of the removal of a phosphate group from a tyrosyl phenolic group of a protein.

Genes annotated directly (2):
- RRD1 (peptidylprolyl isomerase RRD1): enables, IBA
- RRD2 (peptidylprolyl isomerase RRD2): enables, IBA

Identifier: GO:0008160
Parent terms: is a protein phosphatase activator activity
